Organism: Homo sapiens
Source: miEAA, NPInter mature

microRNAs (8):
hsa-miR-873-5p, hsa-miR-337-3p, hsa-miR-1237-3p, hsa-miR-516b-3p, hsa-miR-516a-3p, hsa-miR-1207-3p, hsa-miR-4287, hsa-miR-589-3p

microRNA set: CXCL1
